endothelial tip cell fate specification
Mus musculus, Gene Ontology annotations

The process involved in the specification of identity of an endothelial tip cell. Once specification has taken place, a cell will be committed to differentiate down a specific pathway if left in its normal environment. An endothelial tip cell is a specialized endothelial cell localized to the leading edge of an angiogenic sprout that senses extracellular signals and guides the directed growth of blood vessels.

Identifier: GO:0097102
Synonyms: angiogenic tip cell fate specification
Parent terms: is a blood vessel endothelial cell fate specification; part of sprouting angiogenesis
Aspect: biological process
Evidence codes: IMP mutant phenotype

Genes annotated directly (2):
- Dll1 (delta like canonical Notch ligand 1): involved in, IMP PMID:22282195
- Flvcr2 (feline leukemia virus subgroup C cellular receptor 2): acts upstream of or within, IMP PMID:32369453
